Relations of Homo sapiens SNAI1 in curated interaction databases, through Pathway Commons

SNAI1 interacts with ABCD3 (BioGRID) [PMID 29331416]; ABCF2 (BioGRID) [PMID 29331416]; ACLY (BioGRID) [PMID 29331416]; ACTB (BioGRID) [PMID 29331416]; ACTN2 (IntAct/BioGRID) [PMID 25416956, 31515488, 32296183]; ACTN3 (IntAct/BioGRID) [PMID 32296183]; AHSA1 (BioGRID) [PMID 29331416]; AIFM1 (BioGRID) [PMID 29331416]; AJUBA (IntAct/BioGRID) [PMID 18347060, 25314079]; AKT1 (BioGRID) [PMID 22158034]; AKT2 (BioGRID) [PMID 22158034]; ALB (BioGRID) [PMID 29331416]; ALG13 (BioGRID) [PMID 29331416]; AP3B2 (BioGRID) [PMID 29331416]; ARF4 (BioGRID) [PMID 29331416]; ARL1 (BioGRID) [PMID 29331416]; ATAD3A (BioGRID) [PMID 29331416]; ATAD3B (BioGRID) [PMID 29331416]; ATM (BioGRID) [PMID 28067227]; ATP1A3 (BioGRID) [PMID 29331416]; ATP5F1A (BioGRID) [PMID 29331416]; ATP5F1B (BioGRID) [PMID 29331416]; ATP5F1C (BioGRID) [PMID 29331416]; ATXN10 (BioGRID) [PMID 29331416]; BAG2 (BioGRID) [PMID 29331416].
SNAI1 interacts with BLM (BioGRID) [PMID 29331416]; BRCC3 (BioGRID) [PMID 31911859]; BRD2 (BioGRID) [PMID 31311807]; BRD3 (BioGRID) [PMID 31311807]; BRD4 (BioGRID) [PMID 31311807]; BRIX1 (BioGRID) [PMID 29331416]; BRMS1 (IntAct/BioGRID) [PMID 25640309]; BTRC (IntAct/BioGRID) [PMID 15448698, 15647282, 19411070, 19955572, 20389281, 31311807]; C1QBP (BioGRID) [PMID 29331416]; CAD (BioGRID) [PMID 29331416]; CAND1 (BioGRID) [PMID 29331416]; CBLN4 (BioGRID) [PMID 29331416]; CBS (BioGRID) [PMID 29331416]; CCT2 (BioGRID) [PMID 29331416]; CCT3 (BioGRID) [PMID 29331416]; CCT4 (BioGRID) [PMID 29331416]; CCT5 (BioGRID) [PMID 29331416]; CCT6A (BioGRID) [PMID 29331416]; CCT7 (BioGRID) [PMID 29331416]; CCT8 (BioGRID) [PMID 29331416]; CDC5L (BioGRID) [PMID 29331416]; CDK1 (BioGRID) [PMID 29331416]; CEP170 (BioGRID) [PMID 29331416]; CEP70 (BioGRID) [PMID 29331416]; CHD4 (BioGRID) [PMID 23011797].
SNAI1 interacts with CHERP (BioGRID) [PMID 29331416]; CLNS1A (BioGRID) [PMID 29331416]; CLTCL1 (BioGRID) [PMID 29331416]; CMAS (BioGRID) [PMID 29331416]; COG6 (IntAct/BioGRID) [PMID 32296183]; COPA (BioGRID) [PMID 29331416]; COPG2 (BioGRID) [PMID 29331416]; COPRS (BioGRID) [PMID 29331416]; COPS2 (IntAct) [PMID 19411070]; COPS5 (BioGRID) [PMID 29755680]; COPS6 (BioGRID) [PMID 31911859, 33162808]; CPSF6 (BioGRID) [PMID 29331416]; CPSF7 (BioGRID) [PMID 29331416]; CREBBP (IntAct/BioGRID) [PMID 25314079, 32494626, 34855201]; CSE1L (BioGRID) [PMID 29331416]; CSNK2A1 (BioGRID) [PMID 28067227, 35506169]; CTDSP1 (BioGRID/HPRD) [PMID 19004823, 32973332]; CTDSP2 (BioGRID/HPRD) [PMID 19004823]; CTDSPL (BioGRID/HPRD) [PMID 19004823]; CTPS1 (BioGRID) [PMID 29331416]; CUL1 (BioGRID) [PMID 29331416]; CUL4B (BioGRID) [PMID 34026424]; DAP3 (BioGRID) [PMID 29331416]; DARS1 (BioGRID) [PMID 29331416]; DDB1 (BioGRID) [PMID 34026424].
SNAI1 interacts with DDX17 (BioGRID) [PMID 29331416]; DDX19A (BioGRID) [PMID 29331416]; DDX20 (BioGRID) [PMID 29331416]; DDX21 (BioGRID) [PMID 29331416]; DDX39A (BioGRID) [PMID 29331416]; DDX3X (BioGRID) [PMID 29331416]; DDX5 (BioGRID) [PMID 29331416]; DHCR7 (BioGRID) [PMID 29331416]; DHX15 (BioGRID) [PMID 29331416]; DHX30 (BioGRID) [PMID 29331416]; DHX9 (BioGRID) [PMID 29331416]; DNAJA1 (BioGRID) [PMID 29331416]; DNAJA3 (BioGRID) [PMID 29331416]; DNAJC10 (BioGRID) [PMID 29331416]; DNMT1 (BioGRID) [PMID 26794444, 28067227, 35506169]; DOCK4 (BioGRID) [PMID 29331416]; DPP9 (IntAct/BioGRID) [PMID 26186194, 28514442, 33961781]; E2F7 (BioGRID) [PMID 29331416]; ECH1 (BioGRID) [PMID 29331416]; ECI2 (BioGRID) [PMID 29331416]; ECPAS (BioGRID) [PMID 29331416]; EEF1A1 (BioGRID) [PMID 29331416]; EEF1B2 (BioGRID) [PMID 29331416]; EEF1D (BioGRID) [PMID 29331416]; EEF1E1 (BioGRID) [PMID 29331416].
SNAI1 interacts with EEF2 (BioGRID) [PMID 29331416]; EFHC1 (IntAct/BioGRID) [PMID 32296183]; EGR1 (IntAct/BioGRID) [PMID 20121949]; EGR2 (IntAct/BioGRID) [PMID 26186194, 28514442, 33961781]; EIF3F (BioGRID) [PMID 29331416]; EIF3G (BioGRID) [PMID 29331416]; EIF3H (BioGRID) [PMID 32867821]; EIF3L (BioGRID) [PMID 29331416]; EIF4A1 (BioGRID) [PMID 29331416]; EIF4B (BioGRID) [PMID 29331416]; ELAVL1 (BioGRID) [PMID 29331416]; ELMO2 (BioGRID) [PMID 29331416]; EP300 (IntAct/BioGRID) [PMID 25314079, 28296173, 32494626, 34855201]; EPB41L3 (BioGRID) [PMID 29331416]; EPRS1 (BioGRID) [PMID 29331416]; ERLIN2 (BioGRID) [PMID 29331416]; ETFA (BioGRID) [PMID 29331416]; EXOSC4 (BioGRID) [PMID 29331416]; EXOSC8 (IntAct/BioGRID) [PMID 32296183]; EZH2 (BioGRID) [PMID 18519590, 21685935, 24903147]; FAM98A (BioGRID) [PMID 29331416]; FARSA (BioGRID) [PMID 29331416]; FASN (BioGRID) [PMID 29331416]; FBL (BioGRID) [PMID 29331416]; FBXL14 (IntAct/BioGRID) [PMID 19955572, 25203322, 29601127, 31311807].
SNAI1 interacts with FBXL5 (BioGRID) [PMID 24157836, 25832584]; FBXL7 (BioGRID) [PMID 34249081]; FBXL8 (IntAct/BioGRID) [PMID 28514442, 33961781]; FBXO11 (IntAct/BioGRID) [PMID 25203322, 33099085]; FBXO22 (BioGRID) [PMID 29945959]; FBXO31 (BioGRID) [PMID 29117943]; FBXW7 (BioGRID) [PMID 30094882]; FHL2 (IntAct/BioGRID) [PMID 32296183]; GAPDH (BioGRID) [PMID 29331416]; GAR1 (BioGRID) [PMID 29331416]; GARS1 (BioGRID) [PMID 29331416]; GART (BioGRID) [PMID 29331416]; GCN1 (BioGRID) [PMID 29331416]; GEMIN4 (BioGRID) [PMID 29331416]; GLMN (IntAct/BioGRID) [PMID 32296183]; GNL3 (BioGRID) [PMID 29331416]; GOLGA6L9 (IntAct/BioGRID) [PMID 32296183]; GSE1 (IntAct/BioGRID) [PMID 26186194, 28514442, 33961781]; GSK3B (BIND/IntAct/BioGRID/HPRD) [PMID 15448698, 15647282, 19004823, 19411070, 20389281, 20959806 and 3 more]; H1-2 (BioGRID) [PMID 29331416]; H2AX (IntAct) [PMID 25640309]; H3-5 (BioGRID) [PMID 29331416]; H3C1 (IntAct/BioGRID) [PMID 20389281]; H3C10 (IntAct/BioGRID) [PMID 20389281]; H3C11 (IntAct/BioGRID) [PMID 20389281].
SNAI1 interacts with H3C12 (IntAct/BioGRID) [PMID 20389281]; H3C2 (IntAct/BioGRID) [PMID 20389281]; H3C3 (IntAct/BioGRID) [PMID 20389281]; H3C4 (IntAct/BioGRID) [PMID 20389281]; H3C6 (IntAct/BioGRID) [PMID 20389281]; H3C7 (IntAct/BioGRID) [PMID 20389281]; H3C8 (IntAct/BioGRID) [PMID 20389281]; HACD3 (BioGRID) [PMID 29331416]; HDAC1 (IntAct/BioGRID) [PMID 14673164, 20562920, 21685935, 23011797, 25314079, 26794444 and 1 more]; HDAC2 (IntAct/BioGRID) [PMID 14673164, 20534591, 21685935, 25314079, 34026424]; HDAC3 (IntAct/BioGRID) [PMID 21685935, 25314079, 34026424]; HECTD1 (BioGRID) [PMID 32319576]; HERC2 (BioGRID) [PMID 29331416]; HMG20A (IntAct/BioGRID) [PMID 25639869, 26186194, 28514442, 33961781]; HMG20B (IntAct/BioGRID) [PMID 26186194, 28514442, 33961781]; HNRNPA1 (BioGRID) [PMID 29331416]; HNRNPA2B1 (BioGRID) [PMID 29331416]; HNRNPA3 (BioGRID) [PMID 29331416]; HNRNPC (BioGRID) [PMID 29331416]; HNRNPD (BioGRID) [PMID 29331416]; HNRNPF (BioGRID) [PMID 29331416]; HNRNPH1 (BioGRID) [PMID 29331416]; HNRNPK (BioGRID) [PMID 29331416]; HNRNPM (BioGRID) [PMID 29331416]; HNRNPR (BioGRID) [PMID 29331416].
SNAI1 interacts with HNRNPU (BioGRID) [PMID 29331416]; HOXD4 (IntAct/BioGRID) [PMID 20211142]; HPRT1 (BioGRID) [PMID 29331416]; HSD17B10 (BioGRID) [PMID 29331416]; HSD17B12 (BioGRID) [PMID 29331416]; HSP90AA1 (BioGRID) [PMID 29331416]; HSP90AB1 (BioGRID) [PMID 29331416]; HSPA4 (BioGRID) [PMID 29331416]; HSPA5 (BioGRID) [PMID 29331416]; HSPA8 (BioGRID) [PMID 29331416]; HSPA9 (BioGRID) [PMID 29331416]; HSPD1 (BioGRID) [PMID 29331416]; HSPH1 (BioGRID) [PMID 29331416]; IARS1 (BioGRID) [PMID 29331416]; IDH2 (BioGRID) [PMID 29331416]; IGF2BP1 (BioGRID) [PMID 29331416]; IGF2BP3 (BioGRID) [PMID 29331416]; IKBKE (BioGRID) [PMID 34741724]; IL23A (IntAct) [PMID 33179750]; ILF2 (BioGRID) [PMID 29331416]; ILF3 (BioGRID) [PMID 29331416]; IMMT (BioGRID) [PMID 29331416]; IMPDH2 (BioGRID) [PMID 29331416]; INTS4 (BioGRID) [PMID 29331416]; IPO11 (BioGRID) [PMID 29331416].
SNAI1 interacts with IPO4 (BioGRID) [PMID 29331416]; IPO5 (BioGRID) [PMID 29331416]; IPO7 (BioGRID) [PMID 29331416]; IPO8 (BioGRID) [PMID 29331416]; IPO9 (BioGRID) [PMID 29331416]; IRS4 (BioGRID) [PMID 29331416]; IVNS1ABP (BioGRID) [PMID 29331416]; JAK1 (BioGRID) [PMID 29331416]; JOSD1 (BioGRID) [PMID 31911859]; JOSD2 (BioGRID) [PMID 31911859]; KCTD5 (BioGRID) [PMID 29331416]; KDM1A (IntAct/DIP/BioGRID) [PMID 20389281, 20562920, 21300290, 23011797, 25639869, 26186194 and 1 more]; KHDRBS1 (BioGRID) [PMID 29331416]; KIF11 (BioGRID) [PMID 29331416]; KPNB1 (BioGRID) [PMID 29331416, 32494626]; KRT31 (IntAct/BioGRID) [PMID 25416956, 31515488]; KRT40 (IntAct/BioGRID) [PMID 25416956, 31515488]; KRTAP1-1 (IntAct/BioGRID) [PMID 32296183]; KRTAP10-3 (BioGRID) [PMID 25416956]; LARP1 (BioGRID) [PMID 29331416]; LASP1 (BioGRID) [PMID 25982273]; LATS2 (IntAct/BioGRID) [PMID 21952048, 24157836]; LBR (BioGRID) [PMID 29331416]; LDHA (BioGRID) [PMID 29331416]; LDHB (BioGRID) [PMID 29331416].
SNAI1 interacts with LMNA (IntAct) [PMID 21952048]; LMNB1 (IntAct/BioGRID) [PMID 30021884]; LONP2 (BioGRID) [PMID 29331416]; LOXL2 (IntAct) [PMID 29785119]; LOXL3 (BioGRID) [PMID 35841383]; LSM14A (BioGRID) [PMID 29331416]; LSP1 (IntAct/BioGRID) [PMID 25640309]; LUC7L2 (BioGRID) [PMID 29331416]; MAP2K1 (BioGRID) [PMID 29331416]; MAP3K7 (BioGRID) [PMID 29331416]; MAP7D1 (BioGRID) [PMID 29331416]; MAPK1 (IntAct/DIP) [PMID 23644467]; MAT2A (BioGRID) [PMID 29331416]; MATR3 (BioGRID) [PMID 29331416]; MBD3 (BioGRID) [PMID 34026424]; MCM3 (BioGRID) [PMID 29331416]; MCM5 (BioGRID) [PMID 29331416]; MCM6 (BioGRID) [PMID 29331416]; MCM7 (BioGRID) [PMID 29331416]; MDM2 (IntAct/BioGRID) [PMID 20385133, 22128911, 34040386]; MFHAS1 (IntAct/BioGRID) [PMID 29513927]; MID2 (IntAct/BioGRID) [PMID 25416956]; MRPS27 (BioGRID) [PMID 29331416]; MRPS31 (BioGRID) [PMID 29331416]; MRPS34 (BioGRID) [PMID 29331416].
SNAI1 interacts with MSH2 (BioGRID) [PMID 29331416]; MSH6 (BioGRID) [PMID 29331416]; MTA1 (BioGRID) [PMID 34026424]; MTA2 (BioGRID) [PMID 34026424]; MTHFD1 (BioGRID) [PMID 29331416]; MTHFD1L (BioGRID) [PMID 29331416]; MTHFD2 (BioGRID) [PMID 29331416]; MTUS2 (IntAct/BioGRID) [PMID 25416956, 31515488]; MYBBP1A (BioGRID) [PMID 29331416]; MYH10 (BioGRID) [PMID 29331416]; MYH9 (BioGRID) [PMID 29331416]; MYO1D (BioGRID) [PMID 29331416]; MYO6 (BioGRID) [PMID 29331416]; NAMPT (BioGRID) [PMID 29331416]; NBN (IntAct/BioGRID) [PMID 25640309]; NCAPG (BioGRID) [PMID 29331416]; NCL (BioGRID) [PMID 29331416]; NDRG2 (BioGRID) [PMID 33099085]; NDUFS8 (BioGRID) [PMID 29331416]; NEURL4 (BioGRID) [PMID 29331416]; NOM1 (BioGRID) [PMID 29331416]; NONO (BioGRID) [PMID 29331416]; NOTCH1 (BioGRID) [PMID 22128911]; NOTCH2NLA (IntAct/BioGRID) [PMID 25416956, 31515488]; NPEPPS (BioGRID) [PMID 29331416].
SNAI1 interacts with NPM1 (BioGRID) [PMID 29331416]; NQO1 (BioGRID) [PMID 37594082]; NSF (BioGRID) [PMID 29331416]; NUP205 (BioGRID) [PMID 29331416]; NUP93 (BioGRID) [PMID 29331416]; OAT (BioGRID) [PMID 29331416]; OBI1 (BioGRID) [PMID 29331416]; ODAD4 (IntAct/BioGRID) [PMID 17353931]; ODR4 (BioGRID) [PMID 29331416]; OGT (BioGRID) [PMID 29331416]; OTUB1 (BioGRID) [PMID 29559747, 31911859]; OTUB2 (BioGRID) [PMID 31911859]; OTUD1 (BioGRID) [PMID 31911859]; OTUD4 (BioGRID) [PMID 31911859]; PABPC1 (BioGRID) [PMID 29331416]; PABPC4 (BioGRID) [PMID 29331416]; PALB2 (IntAct/BioGRID) [PMID 25640309]; PAN2 (BioGRID) [PMID 31911859]; PARP1 (IntAct/BioGRID) [PMID 21577210, 29331416]; PAX2 (IntAct/BioGRID) [PMID 25640309]; PCBP1 (BioGRID) [PMID 29331416]; PCMT1 (BioGRID) [PMID 29331416]; PCNA (BioGRID) [PMID 29331416]; PDHB (BioGRID) [PMID 29331416]; PELO (BioGRID) [PMID 29331416].
SNAI1 interacts with PFDN5 (IntAct/BioGRID) [PMID 32296183]; PHB1 (BioGRID) [PMID 29331416]; PHB2 (BioGRID) [PMID 29331416]; PHGDH (BioGRID) [PMID 29331416]; PIP5K1B (BioGRID) [PMID 29331416]; PKM (BioGRID) [PMID 29331416]; POLR2B (BioGRID) [PMID 29331416]; PPIL2 (BioGRID) [PMID 29352246]; PPM1B (BioGRID) [PMID 29331416]; PPP2CB (BioGRID) [PMID 29331416]; PPP2R1A (BioGRID) [PMID 29331416]; PPP2R2A (BioGRID) [PMID 29331416]; PRDX1 (BioGRID) [PMID 29331416]; PRDX4 (BioGRID) [PMID 29331416]; PRDX6 (BioGRID) [PMID 29331416]; PRKD1 (BioGRID) [PMID 28892081]; PRKDC (BioGRID) [PMID 29331416]; PRMT5 (IntAct/BioGRID) [PMID 20389281, 29331416]; PRPF31 (BioGRID) [PMID 29331416]; PRPF6 (BioGRID) [PMID 29331416]; PRPF8 (BioGRID) [PMID 29331416]; PRPS1 (BioGRID) [PMID 29331416]; PRPSAP2 (BioGRID) [PMID 29331416]; PSMA4 (BioGRID) [PMID 29331416]; PSMC1 (BioGRID) [PMID 29331416].
SNAI1 interacts with PSMC2 (BioGRID) [PMID 29331416]; PSMC3 (BioGRID) [PMID 29331416]; PSMC4 (BioGRID) [PMID 29331416]; PSMC5 (BioGRID) [PMID 29331416]; PSMD1 (BioGRID) [PMID 29331416]; PSMD14 (BioGRID) [PMID 29331416, 33897885, 35506169]; PSMD2 (BioGRID) [PMID 29331416]; PSMD4 (BioGRID) [PMID 29331416]; PSMD6 (BioGRID) [PMID 29331416]; PSPC1 (BioGRID) [PMID 29331416]; PTBP1 (BioGRID) [PMID 29331416]; PTCD3 (BioGRID) [PMID 29331416]; PTEN (BioGRID) [PMID 30631154]; PTPN1 (IntAct/BioGRID) [PMID 25640309]; PURA (BioGRID) [PMID 29331416]; PURB (BioGRID) [PMID 29331416]; QPCT (BioGRID) [PMID 29331416]; QPCTL (BioGRID) [PMID 29331416]; QRICH2 (IntAct/BioGRID) [PMID 17353931]; RAB10 (BioGRID) [PMID 29331416]; RARA (BioGRID) [PMID 29331416]; RARS1 (BioGRID) [PMID 29331416]; RARS2 (BioGRID) [PMID 29331416]; RBBP4 (BioGRID) [PMID 34026424]; RBM10 (BioGRID) [PMID 29331416].
SNAI1 interacts with RBM17 (BioGRID) [PMID 29331416]; RBM25 (BioGRID) [PMID 29331416]; RBM5 (BioGRID) [PMID 29331416]; RBMX (BioGRID) [PMID 29331416]; RBX1 (BioGRID) [PMID 34026424]; RCN2 (BioGRID) [PMID 29331416]; RCOR1 (IntAct/DIP/BioGRID) [PMID 20562920, 21300290, 26186194, 28514442, 33961781]; RCOR3 (IntAct/BioGRID) [PMID 26186194, 28514442, 33961781]; RELA (IntAct/BioGRID) [PMID 19411070, 25314079]; RICTOR (BioGRID) [PMID 35973513]; RING1 (BioGRID) [PMID 24903147]; RIOK1 (BioGRID) [PMID 29331416]; RMI1 (BioGRID) [PMID 29331416]; RNF2 (BioGRID) [PMID 24903147]; RNF20 (BioGRID) [PMID 33364200]; RNH1 (BioGRID) [PMID 29331416]; RO60 (BioGRID) [PMID 29331416]; RPA1 (BioGRID) [PMID 29331416]; RPA2 (BioGRID) [PMID 29331416]; RPL10 (BioGRID) [PMID 29331416]; RPL11 (BioGRID) [PMID 29331416]; RPL12 (BioGRID) [PMID 29331416]; RPL13 (BioGRID) [PMID 29331416]; RPL13A (BioGRID) [PMID 29331416]; RPL14 (BioGRID) [PMID 29331416].
SNAI1 interacts with RPL15 (BioGRID) [PMID 29331416]; RPL17 (BioGRID) [PMID 29331416]; RPL18 (BioGRID) [PMID 29331416]; RPL18A (BioGRID) [PMID 29331416]; RPL19 (BioGRID) [PMID 29331416]; RPL21 (BioGRID) [PMID 29331416]; RPL23A (BioGRID) [PMID 29331416]; RPL24 (BioGRID) [PMID 29331416]; RPL27 (BioGRID) [PMID 29331416]; RPL29 (BioGRID) [PMID 29331416]; RPL3 (BioGRID) [PMID 29331416]; RPL31 (BioGRID) [PMID 29331416]; RPL4 (BioGRID) [PMID 29331416]; RPL5 (BioGRID) [PMID 29331416]; RPL6 (BioGRID) [PMID 29331416]; RPL7 (BioGRID) [PMID 29331416]; RPL7A (BioGRID) [PMID 29331416]; RPL8 (BioGRID) [PMID 29331416]; RPL9 (BioGRID) [PMID 29331416]; RPL9P7 (BioGRID) [PMID 29331416]; RPL9P8 (BioGRID) [PMID 29331416]; RPLP0 (BioGRID) [PMID 29331416]; RPLP1 (BioGRID) [PMID 29331416]; RPN1 (BioGRID) [PMID 29331416]; RPP30 (BioGRID) [PMID 29331416].
SNAI1 interacts with RPS10 (BioGRID) [PMID 29331416]; RPS11 (BioGRID) [PMID 29331416]; RPS13 (BioGRID) [PMID 29331416]; RPS14 (BioGRID) [PMID 29331416]; RPS16 (BioGRID) [PMID 29331416]; RPS18 (BioGRID) [PMID 29331416]; RPS2 (BioGRID) [PMID 29331416]; RPS23 (BioGRID) [PMID 29331416]; RPS24 (BioGRID) [PMID 29331416]; RPS27A (DIP) [PMID 23644467]; RPS3 (BioGRID) [PMID 29331416]; RPS3A (BioGRID) [PMID 29331416]; RPS4X (BioGRID) [PMID 29331416]; RPS5 (BioGRID) [PMID 29331416]; RPS6 (BioGRID) [PMID 29331416]; RPS7 (BioGRID) [PMID 29331416]; RPS8 (BioGRID) [PMID 29331416]; RPS9 (BioGRID) [PMID 29331416]; RPSA (BioGRID) [PMID 29331416]; RTCA (BioGRID) [PMID 29331416]; RTCB (BioGRID) [PMID 29331416]; RTRAF (BioGRID) [PMID 29331416]; RUVBL1 (BioGRID) [PMID 29331416]; RUVBL2 (BioGRID) [PMID 29331416]; SAMHD1 (BioGRID) [PMID 29331416].
SNAI1 interacts with SCYL2 (BioGRID) [PMID 29331416]; SERPINH1 (BioGRID) [PMID 29331416]; SF3B1 (BioGRID) [PMID 29331416]; SF3B2 (BioGRID) [PMID 29331416]; SF3B3 (BioGRID) [PMID 29331416]; SIN3A (IntAct/BioGRID) [PMID 25314079]; SIRT2 (IntAct/BioGRID) [PMID 26186194, 28514442, 33961781]; SLC16A1 (BioGRID) [PMID 29331416]; SLC25A1 (BioGRID) [PMID 29331416]; SLC25A11 (BioGRID) [PMID 29331416]; SLC25A13 (BioGRID) [PMID 29331416]; SLC25A24 (BioGRID) [PMID 29331416]; SLC25A3 (BioGRID) [PMID 29331416]; SLC25A5 (BioGRID) [PMID 29331416]; SLC25A6 (BioGRID) [PMID 29331416]; SMARCAL1 (BioGRID) [PMID 29331416]; SMC1A (BioGRID) [PMID 29331416]; SMC2 (BioGRID) [PMID 29331416]; SMC4 (BioGRID) [PMID 29331416]; SNRNP70 (BioGRID) [PMID 29331416]; SNRPA1 (BioGRID) [PMID 29331416]; SNRPB (BioGRID) [PMID 29331416]; SNRPB2 (BioGRID) [PMID 29331416]; SNRPD1 (BioGRID) [PMID 29331416]; SNRPD2 (BioGRID) [PMID 29331416].
SNAI1 interacts with SOCS3 (IntAct) [PMID 25203322]; SPIN1 (BioGRID) [PMID 29331416]; SPINDOC (BioGRID) [PMID 29331416]; SPOP (BioGRID) [PMID 32736710]; SPSB1 (IntAct) [PMID 25203322]; SPTAN1 (BioGRID) [PMID 29331416]; SRSF1 (BioGRID) [PMID 29331416]; SRSF2 (BioGRID) [PMID 29331416]; SRSF3 (BioGRID) [PMID 29331416]; SSB (BioGRID) [PMID 29331416]; SSBP1 (BioGRID) [PMID 29331416]; STK11 (BioGRID) [PMID 29601127]; STK38 (BioGRID) [PMID 29331416]; STK38L (BioGRID) [PMID 29331416]; STT3A (BioGRID) [PMID 29331416]; STUB1 (BioGRID) [PMID 30927556]; SUN2 (BioGRID) [PMID 29331416]; SUZ12 (BioGRID) [PMID 18519590]; SYNCRIP (BioGRID) [PMID 29331416]; TAB1 (BioGRID) [PMID 29331416]; TAB2 (BioGRID) [PMID 29331416]; TAB3 (BioGRID) [PMID 29331416]; TCP1 (BioGRID) [PMID 29331416]; TECR (BioGRID) [PMID 29331416]; TGFB1 (IntAct/BioGRID) [PMID 25640309].
SNAI1 interacts with THOC3 (BioGRID) [PMID 29331416]; THRAP3 (BioGRID) [PMID 29331416]; TMEM263 (BioGRID) [PMID 29331416]; TNFAIP3 (BioGRID) [PMID 28892081]; TOP3A (BioGRID) [PMID 29331416]; TP53 (IntAct/BioGRID) [PMID 20385133, 28067227]; TRAF2 (IntAct/BioGRID) [PMID 32296183]; TRIM2 (BioGRID) [PMID 32536816]; TRIM21 (BioGRID) [PMID 29331416, 30502437, 31622717]; TRIM23 (IntAct/BioGRID) [PMID 25416956, 31515488, 32296183]; TRIM27 (IntAct) [PMID 31515488]; TRIM5 (IntAct) [PMID 25203322]; TRIM50 (BioGRID) [PMID 29789583, 34568024]; TRIP6 (IntAct/BioGRID) [PMID 31515488, 32296183]; TRMT10C (BioGRID) [PMID 29331416]; TUBA1A (BioGRID) [PMID 29331416]; TUBA1B (BioGRID) [PMID 29331416]; TUBB (BioGRID) [PMID 29331416]; TUBB2A (BioGRID) [PMID 29331416]; TUBB3 (BioGRID) [PMID 29331416]; TUBB4A (BioGRID) [PMID 29331416]; TUBB4B (BioGRID) [PMID 29331416]; TUFM (BioGRID) [PMID 29331416]; TWNK (BioGRID) [PMID 29331416]; U2AF1 (BioGRID) [PMID 29331416].
SNAI1 interacts with U2AF2 (BioGRID) [PMID 29331416]; U2SURP (BioGRID) [PMID 29331416]; UBA52 (DIP) [PMID 23644467]; UBB (DIP) [PMID 23644467]; UBC (IntAct/DIP/BioGRID) [PMID 20385133, 23644467, 29331416]; UPF1 (BioGRID) [PMID 29331416]; UQCRC2 (BioGRID) [PMID 29331416]; USP1 (BioGRID) [PMID 31086816]; USP10 (BioGRID) [PMID 28067227, 31911859]; USP11 (BioGRID) [PMID 28067227, 31911859]; USP13 (BioGRID) [PMID 34872023]; USP15 (BioGRID) [PMID 29331416]; USP17L2 (BioGRID) [PMID 28067227, 28198361, 35506169, 35927236]; USP18 (BioGRID) [PMID 32742193]; USP2 (BioGRID) [PMID 31911859]; USP20 (BioGRID) [PMID 31911859]; USP21 (BioGRID) [PMID 31911859]; USP29 (BioGRID) [PMID 31911859, 32973332]; USP3 (BioGRID) [PMID 31266817, 31911859, 35739527]; USP36 (BioGRID) [PMID 31911859]; USP37 (BioGRID) [PMID 31911859, 31998374, 33391500]; USP39 (BioGRID) [PMID 31911859]; USP4 (BioGRID) [PMID 35841383]; USP41P (BioGRID) [PMID 36675208]; USP43 (BioGRID) [PMID 31911859].
SNAI1 interacts with USP7 (BioGRID) [PMID 28067227, 31911859]; USP9X (BioGRID) [PMID 35506169]; VDAC2 (BioGRID) [PMID 29331416]; VDAC3 (BioGRID) [PMID 29331416]; WDR26 (BioGRID) [PMID 29331416]; WDR6 (BioGRID) [PMID 29331416]; WDR77 (BioGRID) [PMID 29331416]; XPO1 (BioGRID) [PMID 29331416]; XPO5 (BioGRID) [PMID 29331416]; XPOT (BioGRID) [PMID 29331416]; XRCC3 (IntAct/BioGRID) [PMID 25640309]; XRCC6 (BioGRID) [PMID 29331416]; YAP1 (IntAct/BioGRID) [PMID 31827075, 34844926]; YARS1 (BioGRID) [PMID 29331416]; YBX1 (BioGRID) [PMID 29331416]; YBX3 (BioGRID) [PMID 29331416]; YOD1 (BioGRID) [PMID 31911859]; YWHAQ (BioGRID) [PMID 29331416]; YWHAZ (BioGRID) [PMID 29331416]; ZRANB1 (BioGRID) [PMID 31911859].
SNAI1 is in a complex with AJUBA (CORUM) [PMID 18347060]; PRMT5 (CORUM) [PMID 18347060].